microRNA set: YBX1
Species: Homo sapiens
Database: miEAA, TransmiR Transcription factors precursor

microRNAs (1):
hsa-mir-29b-2
